Organism: Homo sapiens
Source: ENCORI (starBase), predicted sites supported by Argonaute CLIP-seq

Targets (1881):
AAK1, ABCA1, ABCE1, ABCG1, ABHD10, ABHD12, ABHD2, ABHD3, ABHD5, ABI2, ABL1, ABL2, ABLIM1, ABRAXAS2, AC093884.1, AC099811.2, AC104452.1, AC120057.2, AC132217.2, ACADSB, ACADVL, ACBD3, ACBD5, ACD, ACER3,
ACSL4, ACTL6A, ACVR2B, ACVRL1, ADAM19, ADAM9, ADAR, ADARB1, ADCY2, ADCY6, ADD1, ADGRD1, ADIPOR1, ADIPOR2, ADORA2B, ADPRHL1, ADRB1, AEBP2, AEN, AFF1, AFF4, AGFG2, AGO1, AGTPBP1, AHI1,
AHNAK, AHR, AHRR, AKAP11, AKAP5, AKAP9, AKIRIN1, AKR7A2, AKT1, AKTIP, AL031708.1, AL121758.1, AL135905.2, AL136295.5, AL139011.2, AL162417.1, AL445685.3, AL603832.3, ALCAM, ALDH1A3, ALDH1L2, ALDH3A2, ALDH5A1, ALG6, ALKBH5,
ALPP, AMOTL1, AMPD2, ANAPC15, ANGEL2, ANK2, ANKFY1, ANKH, ANKIB1, ANKMY2, ANKRD13C, ANKRD17, ANKRD29, ANKRD50, ANKRD52, ANKRD54, ANKRD9, ANO6, ANXA5, AP001273.2, AP1G1, AP1S3, AP2B1, AP5B1, AP5S1,
APCDD1, APH1A, APMAP, APP, APPBP2, APPL1, AQP1, ARCN1, AREL1, ARF3, ARFGAP2, ARFGEF2, ARHGAP1, ARHGAP12, ARHGAP24, ARHGAP29, ARHGAP31, ARHGAP35, ARHGAP42, ARHGAP5, ARHGEF17, ARHGEF18, ARHGEF3, ARID4A, ARID4B,
ARID5B, ARK2N, ARL1, ARL13B, ARL4A, ARL4C, ARL6IP1, ARL8B, ARMC5, ARNT2, ARPP19, ARPP21, ASAP2, ASB1, ASB6, ASF1A, ASF1B, ASXL2, ATAD2, ATF5, ATF7, ATG101, ATG12, ATG16L1, ATG2A,
ATG2B, ATL3, ATM, ATMIN, ATP11B, ATP13A3, ATP2B1, ATP2B4, ATP2C1, ATP6V0A2, ATP6V0E1, ATP6V1C1, ATP6V1D, ATP8B1, ATRN, ATXN1, ATXN1L, ATXN3, AZIN1, BACE1, BACH1, BAG5, BAHD1, BAMBI, BAZ1B,
BAZ2A, BBX, BCCIP, BCL11B, BCL2L11, BCL2L2, BCL7A, BCOR, BDKRB2, BECN1, BEND4, BEND7, BFAR, BHLHE41, BICD2, BIRC5, BIRC6, BLCAP, BMP6, BMPR2, BNC2, BNIP2, BNIP3L, BRF1, BRMS1L,
BROX, BRWD1, BSCL2, BTBD10, BTBD7, BTF3L4, BTG1, BTG3, BTN3A1, BUD23, C18orf32, C2CD2, C3orf52, C5, C5orf24, C6orf120, C9orf40, CAAP1, CABLES1, CACUL1, CADM2, CALCOCO2, CALD1, CALM1, CALU,
CAMK2N1, CAMK2N2, CAMSAP2, CAMTA1, CAMTA2, CANX, CAPN15, CAPN7, CAPNS1, CAPRIN1, CAPRIN2, CAPZA1, CARD8, CARHSP1, CASP2, CASP7, CASP8, CAV1, CBFB, CBX1, CBX7, CCDC137, CCDC14, CCDC3, CCDC32,
CCDC47, CCDC6, CCDC71L, CCDC88A, CCDC93, CCND1, CCND2, CCNG2, CCNI, CCNJ, CCP110, CCS, CCSAP, CCSER2, CD164, CD274, CD44, CD46, CD69, CD99L2, CDC23, CDC37L1, CDC42BPB, CDC42EP3, CDC50A,
CDCA7L, CDH13, CDK12, CDK2, CDK2AP2, CDK6, CDKN1A, CDKN2B, CDS1, CDV3, CEBPZOS, CELF1, CELF2, CELSR2, CEMIP2, CENPN, CENPQ, CEP120, CEP164, CEP170, CEP170B, CEP192, CEP350, CEP43, CEP55,
CEP57, CEP97, CERCAM, CERS6, CFL2, CHAF1A, CHD2, CHD5, CHD9, CHERP, CHIC1, CHML, CHMP3, CHRM2, CHRNA2, CHST3, CHURC1, CIP2A, CIT, CLCC1, CLCN6, CLDN12, CLIC4, CLIP4, CLOCK,
CLSTN1, CLUH, CMKLR1, CMPK1, CMTM3, CMTM4, CMTM6, CMTR2, CNIH1, CNNM3, CNOT12, CNOT4, CNOT6, CNOT6L, CNOT7, CNTNAP2, COA5, COL4A2, COMMD6, COMMD7, COPS3, COQ7, COX10, COX15, COX20,
COX7A2L, CPD, CPEB2, CPNE1, CPOX, CR2, CRAMP1, CRCP, CREB1, CREB3L2, CREB5, CREBRF, CREBZF, CRIM1, CRK, CRKL, CROT, CRTC2, CRY2, CRYBG3, CSDE1, CSF1, CSGALNACT1, CSNK1A1, CSNK1G1,
CSRNP1, CSRNP3, CSTB, CTDSPL, CTSA, CTSB, CTSS, CUL1, CUL3, CUX1, CUX2, CX3CL1, CXCL6, CXCL8, CYB5B, CYB5R3, CYB5R5, CYBRD1, CYP26B1, DAB2, DAD1, DAZAP2, DCAF1, DCAF7, DCAF8,
DCBLD2, DCLRE1B, DCP2, DCTN4, DCUN1D1, DCUN1D3, DCUN1D4, DDHD1, DDI2, DDIAS, DDOST, DDX3X, DDX3Y, DDX5, DDX56, DEDD, DEF8, DEK, DENND10, DENND11, DENND5B, DERL2, DGCR8, DGKE, DHDDS,
DHX33, DHX40, DICER1, DIDO1, DKK1, DLG3, DLG5, DMRT3, DMRTA2, DMXL1, DNAJA2, DNAJB9, DNAJC27, DNAJC5, DNAJC9, DNASE2, DNM1L, DORIP1, DPP8, DPYSL2, DST, DSTYK, DTX3L, DUSP2, DUSP22,
DUSP3, DUT, DYNC1LI2, DYNLT1, DYNLT3, DYRK2, E2F1, E2F2, E2F3, E2F7, ECT2, EDA2R, EDEM1, EEA1, EEF2K, EEIG1, EEIG2, EFCAB14, EFNA5, EFNB1, EFR3A, EGLN3, EIF1AD, EIF2S1, EIF4B,
EIF4EBP2, EIF4G2, EIF5A2, ELAVL2, ELK3, ELK4, ELOVL6, EMSY, ENPP4, ENPP5, ENTPD4, ENTPD5, EPAS1, EPC1, EPC2, EPHA2, EPHA4, EPHA7, EPHB4, EPS8, ERAP1, ERBB3, ERBIN, ERC1, ERCC4,
ERCC6, EREG, ERGIC1, ERO1B, ESR1, ESRP1, ETF1, ETNK1, ETV1, EXOC4, EXOC8, EZH1, EZH2, EZR, F2R, F3, FAABTP, FAF2, FAM110C, FAM117A, FAM120A, FAM120C, FAM13A, FAM13B, FAM162A,
FAM168B, FAM169A, FAM199X, FAM219B, FAM222B, FAM3A, FAM3C, FAM78A, FAM8A1, FANCM, FASTK, FBH1, FBLN1, FBXL18, FBXL3, FBXL5, FBXO10, FBXO11, FBXO21, FBXO28, FBXO31, FBXO45, FBXW11, FCHO2, FEM1B,
FEM1C, FEZ2, FGD4, FGFR1, FHIP2A, FHIP2B, FICD, FIGNL1, FITM2, FJX1, FKBP14, FKBP9, FKTN, FMNL2, FMNL3, FMR1, FNBP1L, FNDC3A, FNIP1, FOXA1, FOXF2, FOXJ2, FOXJ3, FOXK2, FOXO3,
FOXP1, FOXQ1, FOXRED2, FRMD4A, FRMD6, FRS2, FRYL, FUCA2, FURIN, FXR1, FYCO1, FZD3, FZD4, FZD6, G3BP1, G3BP2, GAB1, GABARAP, GABPB1, GABRA1, GADD45B, GAK, GALK2, GALNT13, GALNT4,
GAN, GAS1, GAS7, GATAD1, GATAD2B, GATD1, GBF1, GBP3, GCC2, GCNT3, GCNT4, GDAP1, GDNF, GFAP, GHITM, GID4, GID8, GIGYF1, GIMAP1-GIMAP5, GIMAP5, GIPC2, GIT2, GJA1, GK5, GLCE,
GLE1, GLO1, GLUL, GMEB1, GMFB, GNB4, GNB5, GNPDA2, GNPTAB, GNS, GOLGA1, GOLGA3, GOLM1, GOLM2, GOPC, GOSR1, GP2, GPAM, GPATCH2, GPATCH8, GPR107, GPR137B, GPR137C, GPR176, GPR180,
GRAMD1A, GRB10, GRHL1, GRHL2, GRIN2A, GRK3, GSE1, GTPBP10, GTPBP4, GUCD1, GUCY1A1, H1-0, H2AZ2, H4C8, HABP4, HACD3, HADHB, HAUS6, HAUS8, HBP1, HECA, HECTD2, HEG1, HELZ2, HEY2,
HIF1A, HIF1AN, HIP1R, HIPK2, HIPK3, HIVEP1, HIVEP2, HK1, HMGA2, HMGB3, HMGN3, HNRNPUL1, HNRNPUL2, HNRNPUL2-BSCL2, HOOK3, HOXA3, HOXB3, HP1BP3, HPGD, HPS5, HSD17B11, HSPA13, HSPA4L, HSPA8, HTD2,
HYCC2, ICMT, IER3IP1, IFIT5, IFNAR1, IFNAR2, IFNLR1, IGDCC3, IGF1R, IGF2, IGF2BP1, IGF2R, IGHMBP2, IKBIP, IKZF2, IL1RAP, ILF3, IMPDH1, INHBB, INHBE, INO80D, INPP5F, INTS6, INTS6L, IP6K1,
IPCEF1, IPO5, IPO8, IPO9, IQSEC1, IQSEC2, IRAK2, IRF1, IRF2, IRF2BP2, IRF8, IRF9, IRX4, ITCH, ITFG1, ITGA11, ITGA4, ITGB8, ITPKB, ITPR1, ITPRID2, ITPRIPL2, JAK1, JAKMIP1, JCAD,
JOSD1, JPT1, JPT2, JRK, JUNB, KAT6A, KATNAL1, KBTBD2, KBTBD6, KCNJ10, KCNJ8, KCTD10, KCTD20, KDM1B, KDM2A, KDM5B, KDM6B, KEAP1, KHNYN, KIAA0513, KIAA1191, KIAA1671, KIF13A, KIF14, KIF16B,
KIF1A, KIF1B, KIF23, KIF3B, KIF5A, KIT, KLF10, KLF11, KLF3, KLHDC10, KLHL12, KLHL15, KLHL2, KLHL20, KLHL21, KLHL24, KLHL28, KLHL42, KMT2A, KMT2B, KMT2C, KMT5B, KPNA1, LAMC1, LAMP1,
LAMP2, LAMP3, LAMTOR1, LAMTOR5, LAPTM4A, LARP1, LARP1B, LARP4, LARP4B, LASP1, LATS2, LCLAT1, LCOR, LCORL, LDLR, LDLRAD3, LDLRAP1, LETMD1, LGALSL, LIF, LIMA1, LIMD1, LIMK1, LIN52, LIN7C,
LLGL1, LNPEP, LNX2, LONP2, LPCAT2, LPGAT1, LPXN, LRATD2, LRIG1, LRP6, LRPAP1, LRPPRC, LRRC57, LRRC58, LSM14B, LTBP2, LTV1, LUC7L, LUC7L2, LUZP1, LYPD6, LYSMD3, LZIC, M6PR, MAB21L1,
MAK16, MAL2, MALT1, MAML1, MAML3, MAN1C1, MAP1B, MAP3K1, MAP3K12, MAP3K14, MAP3K2, MAP3K20, MAP3K3, MAP3K5, MAP3K7, MAP3K9, MAP4, MAP4K4, MAP7, MAPK1, MAPK6, MAPK8, MAPKAPK2, MAPRE1, MAPRE3,
MARCHF5, MARCHF8, MARK2, MASTL, MAT2A, MAT2B, MATCAP2, MBD2, MBD4, MBNL1, MBNL3, MBOAT2, MCC, MCL1, MCM3, MCM7, MCPH1, MDFIC, MDM4, MECP2, MED12L, MED14, MED17, MED9, MEF2A,
MEGF9, METTL14, METTL3, METTL4, MEX3D, MFAP3L, MFF, MFSD8, MGA, MGAT4A, MID1, MIDN, MIER2, MIER3, MIGA1, MIGA2, MIMS1, MINDY2, MINK1, MIOS, MKLN1, MKNK2, MKRN1, MKRN3, MLLT1,
MLLT10, MLLT6, MLXIP, MMD, MME, MMP14, MMP2, MMP3, MNT, MOB1B, MON2, MORF4L1, MOSMO, MOSPD2, MPDU1, MPZL1, MPZL2, MRE11, MRI1, MRPL10, MRPL17, MRPL19, MRPL24, MRPL43, MRPS16,
MRPS25, MRTFB, MSANTD4, MSL1, MSMO1, MSTO1, MTERF4, MTF1, MTFR2, MTHFR, MTMR3, MTMR4, MTPAP, MTPN, MTUS1, MVK, MXD1, MXI1, MYB, MYBL1, MYCN, MYH10, MYL12B, MYLK, MYNN,
MYO1C, MYO9A, MYT1L, N4BP1, NAA25, NAA30, NAA40, NAA50, NAB1, NABP1, NACC2, NAGK, NAGPA, NAV2, NBEA, NBEAL2, NBL1, NCEH1, NCKAP5, NCOA3, NCOA7, NCR3LG1, NDEL1, NDUFAF3, NECAP1,
NECTIN1, NEDD4, NEDD4L, NEO1, NETO2, NF2, NFAT5, NFATC2IP, NFIA, NFIB, NFIC, NFYA, NHSL3, NIBAN1, NICN1, NID2, NIN, NIPA1, NIPAL1, NKIRAS1, NLGN2, NNAT, NNT, NOB1, NOVA1,
NPAS2, NPAT, NPC2, NPEPPS, NPHP3, NPLOC4, NPM1, NPTX1, NPTXR, NR1D2, NR2C2, NR2F2, NR3C1, NR4A2, NR4A3, NRBP1, NREP, NRIP1, NRP2, NSD2, NSL1, NT5E, NTM, NTN4, NUAK1,
NUDT11, NUDT16, NUFIP2, NUP43, NUP62, NXF1, NXPE3, OCRL, OGA, OGT, OLIG1, ORAI1, ORMDL3, OSR2, OSTM1, OTUD4, OTUD7B, OTULIN, OTX1, OXR1, P2RX4, PAFAH1B1, PAFAH1B2, PAK2, PALLD,
PALM, PALM2AKAP2, PALS1, PAM, PAN3, PANK3, PAPOLA, PARD6B, PARP1, PAX6, PBK, PBRM1, PBX3, PCDHAC1, PCMTD1, PDCD1LG2, PDCD4, PDCD6-AHRR, PDE3B, PDE5A, PDGFB, PDGFRA, PDPN, PDPR, PDRG1,
PDS5A, PDZD11, PEAK1, PECAM1, PER1, PEX5L, PFKFB3, PFKP, PFN2, PGAP1, PGAP6, PGM2L1, PGM5, PGP, PHACTR2, PHACTR4, PHC3, PHF1, PHF14, PHF2, PHF23, PHF6, PHLPP2, PHTF2, PI4K2A,
PIAS2, PIGA, PIGM, PIGS, PIK3C2A, PIK3CB, PIK3R1, PIKFYVE, PIP4K2A, PIP4P1, PKD1, PKD2, PKIA, PKMYT1, PKN2, PKNOX1, PLAG1, PLAGL2, PLCB1, PLD1, PLEKHA3, PLEKHO2, PLPP3, PLSCR4, PLXNA1,
PLXNA2, PNKD, PNPLA3, POC1B-GALNT4, POFUT1, POGK, POGLUT3, POGZ, POLE3, POLE4, POLK, POLQ, POLR1A, POLR3G, POLR3H, PON2, POU2F1, PPARA, PPIG, PPM1L, PPP1R12B, PPP1R15B, PPP1R16B, PPP1R21, PPP1R26,
PPP1R3B, PPP1R9A, PPP1R9B, PPP2R2A, PPP3CA, PPP3R1, PPP6C, PPP6R2, PPP6R3, PREX1, PRKAA1, PRKAB2, PRKACB, PRKAR1A, PRKAR2B, PRKCB, PRNP, PROSER3, PROX1, PRPF4, PRPF40A, PRR14L, PRR15, PRRC2C, PRRG1,
PRRG4, PRRT3, PRRX1, PRSS23, PSD, PSD3, PSIP1, PSMB2, PSME4, PTAR1, PTDSS1, PTEN, PTGES3, PTGFRN, PTK2, PTP4A1, PTP4A2, PTPDC1, PTPN3, PTPN4, PTPN9, PTPRD, PTPRG, PTPRT, PUDP,
PURA, PURB, PXDN, PXK, PXYLP1, QDPR, QKI, QNG1, QSER1, R3HDM1, RAB10, RAB11A, RAB11FIP1, RAB11FIP4, RAB11FIP5, RAB12, RAB18, RAB22A, RAB23, RAB35, RAB3B, RAB5B, RAB5C, RAB8A, RAB8B,
RABGAP1, RACGAP1, RAD18, RAD23B, RADX, RAI14, RALGDS, RAN, RAP2C, RAPGEF2, RAPGEF5, RAPH1, RASAL2, RASD1, RASGEF1A, RASGRF2, RASL11B, RASSF2, RB1, RBAK, RBBP6, RBBP7, RBFOX1, RBL1, RBL2,
RBM12B, RBM20, RBM25, RBM47, RBM8A, RBSN, RC3H2, RCAN1, RCCD1, RCHY1, RDH11, RDX, RECK, REEP1, REEP3, REEP5, RELL1, REPIN1, REST, RETREG2, RETREG3, REV3L, RFX3, RGL1, RGMB,
RGS4, RHOC, RHOQ, RIC8A, RIT1, RLIM, RNASEH2B, RNASEL, RND3, RNF128, RNF141, RNF145, RNF149, RNF150, RNF216, RNF31, RNF38, RNF6, RNH1, RNMT, RO60, ROCK2, RORA, RORB, RORC,
RPA2, RPL13A, RPL17-C18orf32, RPL27A, RPL37, RPL37A, RPN1, RPP14, RPRD1B, RPRD2, RPS6KA2, RPS6KA3, RPS6KA5, RRAGD, RRM1, RRM2, RRN3, RRP1B, RSBN1, RSBN1L, RSF1, RSL1D1, RSRP1, RTL6, RTL8A,
RTN1, RTN2, RUBCN, RUFY2, RUNDC1, RUNX3, S100A4, S1PR1, SACM1L, SACS, SAMD12, SAMD8, SAMD9L, SAMTOR, SAP30BP, SAR1B, SASH1, SATB2, SC5D, SCAMP2, SCAMP5, SCLY, SCML2, SCN1A, SCP2,
SDC1, SDC2, SDHAF2, SEC16A, SEC22C, SEC23A, SEC23IP, SECISBP2L, SELENOI, SEMA4B, SEMA7A, SENP1, SEPTIN2, SEPTIN9, SERINC1, SERP1, SERPINE1, SERTAD2, SESN2, SESN3, SET, SETD5, SETD7, SFMBT1, SFT2D1,
SFXN5, SGK3, SGMS1, SGSM2, SGTB, SH2B3, SH2D3C, SH3BGRL2, SH3BP5, SH3GLB1, SH3PXD2A, SHANK2, SHCBP1, SHMT2, SHOC2, SHTN1, SIK1, SIKE1, SIN3B, SIRPA, SIX4, SKA2, SKI, SKIDA1, SLAIN1,
SLAIN2, SLC10A7, SLC16A10, SLC16A14, SLC16A9, SLC17A5, SLC17A7, SLC1A2, SLC22A23, SLC22A5, SLC24A3, SLC25A12, SLC25A23, SLC25A36, SLC25A39, SLC25A44, SLC29A2, SLC2A3, SLC2A4, SLC2A4RG, SLC30A10, SLC30A7, SLC35B1, SLC35B4, SLC35D1,
SLC35E1, SLC35F5, SLC36A1, SLC38A1, SLC39A6, SLC40A1, SLC41A1, SLC45A4, SLC46A1, SLC46A3, SLC4A7, SLC50A1, SLC5A3, SLC60A2, SLC67A2, SLC6A1, SLC6A8, SLC7A1, SLC7A11, SLC7A2, SLC7A5, SLF2, SLK, SLMAP, SLTM,
SMAD4, SMAD5, SMAD6, SMAD7, SMARCA2, SMCR8, SMG1, SMNDC1, SMOC1, SMOC2, SMYD2, SNIP1, SNPH, SNRK, SNTB2, SNX11, SNX12, SNX16, SNX5, SNX9, SOBP, SOCS5, SOCS6, SOD2, SON,
SOS1, SOWAHC, SOX11, SOX12, SOX4, SOX5, SP1, SPART, SPATA2, SPATA7, SPOPL, SPRED2, SPRY4, SPRYD3, SPTBN1, SPTY2D1, SQSTM1, SRCIN1, SREK1, SRFBP1, SRGAP1, SRPK1, SRPRB, SRPX, SRSF10,
SRSF12, SRSF2, SRSF6, SRSF7, SRSF8, SRXN1, SSH2, SSU72, SSX2IP, ST3GAL2, STAG1, STARD10, STARD7, STAT3, STC1, STC2, STK11, STK17B, STK35, STK38, STK4, STK40, STOM, STX12, STX17,
STX3, STX6, STXBP1, STYX, SUCLA2, SUCO, SUDS3, SUGP2, SUN1, SUSD6, SVIL, SYAP1, SYBU, SYDE1, SYNE2, SYNJ2, SYNJ2BP, SYNM, SYT1, SYT11, SYT16, TACC1, TADA2B, TAGAP, TANC1,
TANC2, TAOK1, TAOK2, TASOR, TAX1BP1, TBC1D13, TBC1D17, TBC1D2, TBC1D20, TBC1D2B, TBC1D9, TBCEL, TBL1X, TBL1XR1, TBX19, TBX3, TCF4, TCF7L1, TCIM, TEAD1, TENT5A, TENT5C, TERF2IP, TES, TET1,
TET3, TEX2, TFAP2C, TFAP4, TGFB1I1, TGFBR2, TGOLN2, THAP1, THBS1, THEM4, THRA, THSD4, THUMPD3, TIGAR, TIGD5, TIMM17A, TIMP2, TIMP3, TIPARP, TLCD3A, TLCD4, TLCD5, TLE4, TLL1, TLNRD1,
TLR7, TM2D2, TMBIM6, TMCC1, TMEM109, TMEM121B, TMEM123, TMEM127, TMEM138, TMEM167A, TMEM168, TMEM170B, TMEM181, TMEM200C, TMEM245, TMEM25, TMEM267, TMEM43, TMEM47, TMEM50A, TMEM50B, TMEM64, TMEM87B, TMEM9, TMEM9B,
TMF1, TMOD2, TMOD3, TMPPE, TMT1A, TMX3, TNFAIP1, TNFRSF10B, TNFRSF10D, TNFRSF11B, TNFRSF19, TNFRSF21, TNFRSF8, TNFSF10, TNFSF11, TNKS2, TNRC6A, TNRC6B, TNRC6C, TOB2, TOLLIP, TOM1L1, TOM1L2, TOMM70, TOPORS,
TP53INP1, TP53RK, TPPP, TPRG1L, TPT1, TRAM2, TRAPPC10, TRAPPC14, TRAPPC4, TRERF1, TRIB1, TRIM22, TRIM3, TRIM37, TRIM8, TRIOBP, TRIP10, TRIP11, TRIR, TRPS1, TSC1, TSC22D1, TSEN2, TSG101, TSKU,
TSLIG2, TSPAN13, TSPAN9, TSPYL2, TTC9, TTL, TTPAL, TTYH3, TUBB4A, TUBB4B, TUSC2, TVP23B, TWF1, TXLNA, TXNDC12, TXNDC9, TXNIP, U2SURP, UBA52, UBAP2L, UBC, UBE2B, UBE2F-SCLY, UBE2I, UBE2K,
UBE2Q2, UBE2W, UBE3A, UBE3C, UBN1, UBN2, UBQLN2, UBQLN4, UBR3, UBR5, UBTD2, UBTF, UBXN2A, UBXN7, UCHL1, UEVLD, UGCG, ULK1, UNC93B1, UNK, UNKL, URI1, USF1, USF2, USF3,
USP28, USP3, USP31, USP32, USP46, USP6NL, VAMP3, VANGL1, VCP, VCPKMT, VEGFA, VGLL3, VHL, VLDLR, VPS13A, VPS13C, VPS26A, VPS35, VPS50, WAC, WASF2, WASF3, WDFY2, WDFY3, WDR1,
WDR20, WDR26, WDR33, WDR37, WDR82, WEE1, WIPF2, WNK3, XPNPEP3, XPO4, XPO6, XPR1, XRCC2, XRN1, XRRA1, YES1, YME1L1, YOD1, YTHDF3, YWHAQ, YWHAZ, ZBED6, ZBTB16, ZBTB18, ZBTB33,
ZBTB34, ZBTB37, ZBTB38, ZBTB4, ZBTB41, ZBTB47, ZBTB5, ZBTB7A, ZBTB8A, ZC3H11A, ZC3H12C, ZC3H14, ZC3H15, ZCCHC24, ZCCHC3, ZDHHC1, ZDHHC17, ZDHHC20, ZDHHC9, ZFHX3, ZFHX4, ZFP36L2, ZFP91, ZFPM2, ZFYVE26,
ZFYVE9, ZHX2, ZKSCAN1, ZKSCAN8, ZMYND11, ZNF12, ZNF134, ZNF148, ZNF180, ZNF2, ZNF202, ZNF217, ZNF236, ZNF239, ZNF250, ZNF264, ZNF317, ZNF320, ZNF326, ZNF333, ZNF367, ZNF385A, ZNF417, ZNF443, ZNF445,
ZNF468, ZNF496, ZNF512B, ZNF532, ZNF543, ZNF587, ZNF597, ZNF622, ZNF627, ZNF652, ZNF696, ZNF697, ZNF704, ZNF711, ZNF714, ZNF717, ZNF746, ZNF772, ZNF791, ZNF799, ZNF800, ZNF805, ZNF827, ZNFX1, ZNHIT6,
ZNRF3, ZRANB1, ZSCAN29, ZSWIM4, ZXDA, ZXDB

microRNA: hsa-miR-519a-3p
